Disease: hypogonadotropic hypogonadism
Species: Homo sapiens
Database: Alliance of Genome Resources disease annotations
Description: A hypogonadism characterized by a impaired signalling by gonadotrpin relasing hormone.
Identifier: DOID:0090070
Synonyms: CONGENITAL HYPOGONADOTROPIC HYPOGONADISM; congenital idiopathic hypogonadotropic hypogonadism; hypogonadotropic hypogonadism with or without anosmia; hypogonadotropism; isolated congenital gonadotropin deficiency
Parent terms: is a hypogonadism
Child terms with annotated genes: hypogonadotropic hypogonadism 11 with or without anosmia (1); hypogonadotropic hypogonadism 12 with or without anosmia (1); hypogonadotropic hypogonadism 13 with or without anosmia (1); hypogonadotropic hypogonadism 8 with or without anosmia (1); hypogonadotropic hypogonadism 15 with or without anosmia (1); hypogonadotropic hypogonadism 18 with or without anosmia (1); hypogonadotropic hypogonadism 7 with or without anosmia (3); hypogonadotropic hypogonadism 17 with or without anosmia (1); hypogonadotropic hypogonadism 16 with or without anosmia (1); hypogonadotropic hypogonadism 22 with or without anosmia (1); hypogonadotropic hypogonadism 20 with or without anosmia (1); hypogonadotropic hypogonadism 2 with or without anosmia (1); hypogonadotropic hypogonadism 5 with or without anosmia (1); hypogonadotropic hypogonadism 9 with or without anosmia (1); hypogonadotropic hypogonadism 6 with or without anosmia (1); hypogonadotropic hypogonadism 14 with or without anosmia (1); hypogonadotropic hypogonadism 24 without anosmia (1); hypogonadotropic hypogonadism 10 with or without anosmia (1); hypogonadotropic hypogonadism 19 with or without anosmia (1); hypogonadotropic hypogonadism 23 with or without anosmia (1); hypogonadotropic hypogonadism 21 with or without anosmia (1); Gordon Holmes syndrome (3); Kallmann syndrome (7)
Evidence codes: IAGP association of genotype and phenotype; IEA electronic annotation

Associated genes (5):
- ALK (ALK receptor tyrosine kinase): implicated via orthology, IEA based on Alk (Mmu)
- NDNF (neuron derived neurotrophic factor): implicated, IAGP
- NHLH2 (nescient helix-loop-helix 2): implicated, IAGP
- NR5A1 (nuclear receptor subfamily 5 group A member 1): implicated via orthology, IEA based on Nr5a1 (Mmu)
- TCF12 (transcription factor 12): implicated, IAGP

Further genes annotated to more specific terms (28):
- HS6ST1 (heparan sulfate 6-O-sulfotransferase 1)
- NSMF (NMDA receptor synaptonuclear signaling and neuronal migration factor)
- WDR11 (WD repeat domain 11)
- DUSP6 (dual specificity phosphatase 6)
- CHD7 (chromodomain helicase DNA binding protein 7)
- GNRHR (gonadotropin releasing hormone receptor)
- PNPLA6 (patatin like domain 6, lysophospholipase)
- FEZF1 (FEZ family zinc finger 1)
- IL17RD (interleukin 17 receptor D)
- PROKR2 (prokineticin receptor 2)
- SPRY4 (sprouty RTK signaling antagonist 4)
- SEMA3A (semaphorin 3A)
- PROK2 (prokineticin 2)
- TAC3 (tachykinin precursor 3)
- PNPLA7 (patatin like domain 7, lysophospholipase)
- FGFR1 (fibroblast growth factor receptor 1)
- TACR3 (tachykinin receptor 3)
- SOX10 (SRY-box transcription factor 10)
- KISS1R (KISS1 receptor)
- KISS1 (KiSS-1 metastasis suppressor)
- FGF17 (fibroblast growth factor 17)
- ANOS1 (anosmin 1)
- LHB (luteinizing hormone subunit beta)
- FLRT3 (fibronectin leucine rich transmembrane protein 3)
- FGF8 (fibroblast growth factor 8)
- GNRH1 (gonadotropin releasing hormone 1)
- RNF216 (ring finger protein 216)
- FSHB (follicle stimulating hormone subunit beta)
